Leukocyte common antigen (PTPRC)
Therapeutic Target Database, clinical trial target

Gene: PTPRC
Synonyms: T200; Receptor-type tyrosine-protein phosphatase C; L-CA; CD45 antigen; CD45
Class: Phosphoric monoester hydrolase
EC number: EC 3.1.3.48
Function: Acts as a positive regulator of T-cell coactivation upon binding to DPP4. The first PTPase domain has enzymatic activity, while the second one seems to affect the substrate specificity of the first one. Upon T-cell activation, recruits and dephosphorylates SKAP1 and FYN. Dephosphorylates LYN, and thereby modulates LYN activity. Protein tyrosine-protein phosphatase required for T-cell activation through the antigen receptor.

Drugs by highest clinical status
Phase 3: Iomab-B; 131I-labelled aCD45
Phase 2: [131I]-BC8
Phase 1: LM-CD45; Anti-CD45 mabs; Iomab-ACT
Terminated: OX-30
Investigative: Asp-BrPmp-Leu (inhibitor)
